Phenotype: Widely spaced teeth
Species: Homo sapiens
Database: Human Phenotype Ontology gene annotations
Description: Increased spaces (diastemata) between most of the teeth in the same dental arch.
Identifier: HP:0000687
Synonyms: Generalised dental spacing; Generalised spacing of teeth; Generalized dental spacing; Generalized spacing of teeth; Multiple diastemata; Wide-spaced teeth
Parent terms: is a Tooth malposition
Child terms with annotated genes: Widely spaced primary teeth (6)

Genes with this phenotype in their diseases (129):
- WNT10A (Wnt family member 10A): Oligodontia (ORPHA:99798, frequent)
- HK1 (hexokinase 1): neurodevelopmental disorder with visual defects and brain anomalies (OMIM:618547, 1/7)
- TBX4 (T-box transcription factor 4): 17q23.1q23.2 microdeletion syndrome (ORPHA:261279, occasional)
- ALX4 (ALX homeobox 4): frontonasal dysplasia with alopecia and genital anomaly (OMIM:613451, 1/2)
- H4C5 (H4 clustered histone 5): Tessadori-Van Haaften neurodevelopmental syndrome 3 (OMIM:619950, 1/17)
- RDH11 (retinol dehydrogenase 11): retinitis pigmentosa-juvenile cataract-short stature-intellectual disability syndrome (OMIM:616108, 3/3)
- SHANK3 (SH3 and multiple ankyrin repeat domains 3): Phelan-McDermid syndrome (OMIM:606232, 6/32)
- PPFIA3 (PPFI scaffold protein A3): PPFIA3-related neurodevelopmental disorder (OMIM:621122, 2/2)
- KANSL1 (KAT8 regulatory NSL complex subunit 1): Koolen-de Vries syndrome (OMIM:610443, 14/21)
- GLB1 (galactosidase beta 1): mucopolysaccharidosis type 4B (OMIM:253010)
- HDAC8 (histone deacetylase 8): Cornelia de Lange syndrome 5 (OMIM:300882); Cornelia de Lange syndrome (ORPHA:199, very frequent)
- SATB1 (SATB homeobox 1): KOHLSCHUTTER-TONZ SYNDROME-LIKE (OMIM:619229, 4/25)
- RAD21 (RAD21 cohesin complex component): Cornelia de Lange syndrome (ORPHA:199, very frequent)
- AFF3 (ALF transcription elongation factor 3): KINSSHIP syndrome (OMIM:619297, 6/18)
- SEPHS1 (selenophosphate synthetase 1): Ververi-Brady syndrome 2 (OMIM:621325, 1/7)
- IFT43 (intraflagellar transport 43): cranioectodermal dysplasia 3 (OMIM:614099, 2/2)
- DRG1 (developmentally regulated GTP binding protein 1): Tan-Almurshedi syndrome (OMIM:620641, 4/4)
- FGF3 (fibroblast growth factor 3): Deafness with labyrinthine aplasia, microtia, and microdontia (ORPHA:90024, very frequent); deafness with labyrinthine aplasia, microtia, and microdontia (OMIM:610706, 9/9)
- PIGA (phosphatidylinositol glycan anchor biosynthesis class A): multiple congenital anomalies-hypotonia-seizures syndrome 2 (OMIM:300868, 1/1); NEURODEVELOPMENTAL DISORDER WITH EPILEPSY AND HEMOCHROMATOSIS (OMIM:301072, 4/6)
- RLIM (ring finger protein, LIM domain interacting): intellectual disability, X-linked 61 (OMIM:300978, 1/3)
- TANC2 (tetratricopeptide repeat, ankyrin repeat and coiled-coil containing 2): intellectual developmental disorder with autistic features and language delay, with or without seizures (OMIM:618906)
- PIGL (phosphatidylinositol glycan anchor biosynthesis class L): CHIME syndrome (OMIM:280000, 6/8)
- KIAA0753 (KIAA0753): short-rib thoracic dysplasia 21 without polydactyly (OMIM:619479, 1/1)
- GREM2 (gremlin 2, DAN family BMP antagonist): Oligodontia (ORPHA:99798, frequent)
- MAU2 (MAU2 sister chromatid cohesion factor): Cornelia de Lange syndrome (ORPHA:199, very frequent); Cornelia de Lange syndrome 7 (OMIM:621570, 1/17)
- CERT1 (ceramide transporter 1): intellectual disability, autosomal dominant 34 (OMIM:616351, 1/3)
- GUSB (glucuronidase beta): mucopolysaccharidosis type 7 (OMIM:253220, 13/21)
- IRF6 (interferon regulatory factor 6): Oligodontia (ORPHA:99798, frequent)
- CLP1 (cleavage factor polyribonucleotide kinase subunit 1): pontocerebellar hypoplasia type 10 (OMIM:615803, 1/2)
- OCA2 (OCA2 melanosomal transmembrane protein): Angelman syndrome due to maternal 15q11q13 deletion (ORPHA:98794, frequent)
- KDM1A (lysine demethylase 1A): palatal anomalies-widely spaced teeth-facial dysmorphism-developmental delay syndrome (OMIM:616728, 3/3); Palatal anomalies-widely spaced teeth-facial dysmorphism-developmental delay syndrome (ORPHA:477993, frequent)
- IFT52 (intraflagellar transport 52): short-rib thoracic dysplasia 16 with or without polydactyly (OMIM:617102, 1/1)
- PAX9 (paired box 9): Oligodontia (ORPHA:99798, frequent)
- DLX3 (distal-less homeobox 3): tricho-dento-osseous syndrome (OMIM:190320); Tricho-dento-osseous syndrome (ORPHA:3352, frequent)
- MBD5 (methyl-CpG binding domain protein 5): intellectual developmental disorder, autosomal dominant 1 (OMIM:156200, 1/2)
- MED12 (mediator complex subunit 12): blepharophimosis - intellectual disability syndrome, MKB type (OMIM:300895, 1/4)
- AIMP2 (aminoacyl tRNA synthetase complex interacting multifunctional protein 2): leukodystrophy, hypomyelinating, 17 (OMIM:618006, 2/4)
- NDST1 (N-deacetylase and N-sulfotransferase 1): intellectual developmental disorder, autosomal recessive 46 (OMIM:616116, 1/8)
- BCAS3 (BCAS3 microtubule associated cell migration factor): Hengel-Maroofian-Schols syndrome (OMIM:619641, 4/15)
- GJA8 (gap junction protein alpha 8): chromosome 1q21.1 deletion syndrome (OMIM:612474, 1/21)
- PCGF2 (polycomb group ring finger 2): turnpenny-fry syndrome (OMIM:618371)
- RHOBTB2 (Rho related BTB domain containing 2): developmental and epileptic encephalopathy, 64 (OMIM:618004, 1/10)
- WDR26 (WD repeat domain 26): Intellectual disability-seizures-abnormal gait-facial dysmorphism syndrome (ORPHA:513456, very frequent); Skraban-Deardorff syndrome (OMIM:617616, 13/15)
- ATP6V1B2 (ATPase H+ transporting V1 subunit B2): DOORS syndrome (ORPHA:79500, occasional)
- CDH3 (cadherin 3): EEM syndrome (OMIM:225280); EEM syndrome (ORPHA:1897, frequent)
- EDARADD (EDAR associated via death domain): Oligodontia (ORPHA:99798, frequent)
- ARSK (arylsulfatase family member K): mucopolysaccharidosis, type 10 (OMIM:619698, 2/4)
- TBL1XR1 (TBL1X/Y related 1): Pierpont syndrome (ORPHA:487825, very frequent); Pierpont syndrome (OMIM:602342, 6/6)
- IFT122 (intraflagellar transport 122): cranioectodermal dysplasia 1 (OMIM:218330)
- PRKD1 (protein kinase D1): congenital heart defects and ectodermal dysplasia (OMIM:617364, 2/3)
- CAMK2B (calcium/calmodulin dependent protein kinase II beta): intellectual developmental disorder, autosomal dominant 54 (OMIM:617799, 1/10)
- HDAC4 (histone deacetylase 4): neurodevelopmental disorder with central hypotonia and dysmorphic facies (OMIM:619797, 4/5)
- PPP1CB (protein phosphatase 1 catalytic subunit beta): Noonan syndrome-like disorder with loose anagen hair 2 (OMIM:617506, 1/8)
- RPS6KA3 (ribosomal protein S6 kinase A3): Coffin-Lowry syndrome (OMIM:303600); Coffin-Lowry syndrome (ORPHA:192, very frequent)
- MECP2 (methyl-CpG binding protein 2): intellectual developmental disorder, X-linked, syndromic, Lubs type (OMIM:300260, 1/7)
- TBC1D24 (TBC1 domain family member 24): DOORS syndrome (ORPHA:79500, occasional)
- SMC3 (structural maintenance of chromosomes 3): Cornelia de Lange syndrome 3 (OMIM:610759, 1/1); Cornelia de Lange syndrome (ORPHA:199, very frequent)
- CHST3 (carbohydrate sulfotransferase 3): spondyloepiphyseal dysplasia with congenital joint dislocations (OMIM:143095)
- KDM6A (lysine demethylase 6A): Kabuki syndrome (ORPHA:2322, frequent); Kabuki syndrome 1 (OMIM:147920, 1/4)
- ATXN7L3 (ataxin 7 like 3): Harel-Tora neurodevelopmental syndrome (OMIM:621377, 1/9)
- DPH1 (diphthamide biosynthesis 1): Craniofacial dysplasia-short stature-ectodermal anomalies-intellectual disability syndrome (ORPHA:459061, occasional)
- IDS (iduronate 2-sulfatase): mucopolysaccharidosis type 2 (OMIM:309900)
- EIF2S3 (eukaryotic translation initiation factor 2 subunit gamma): MEHMO syndrome (OMIM:300148)
- PRR12 (proline rich 12): neuroocular syndrome 1 (OMIM:619539, 1/3)
- FGF10 (fibroblast growth factor 10): lacrimoauriculodentodigital syndrome 3 (OMIM:620193, 1/2)
- NAA20 (N-alpha-acetyltransferase 20, NatB catalytic subunit): intellectual developmental disorder, autosomal recessive 73 (OMIM:619717, 1/5)
- BRD4 (bromodomain containing 4): Cornelia de Lange syndrome (ORPHA:199, very frequent)
- EDA (ectodysplasin A): Oligodontia (ORPHA:99798, frequent)
- WDR35 (WD repeat domain 35): cranioectodermal dysplasia 2 (OMIM:613610, 2/2)
- SMARCA2 (SWI/SNF related BAF chromatin remodeling complex subunit ATPase 2): blepharophimosis-impaired intellectual development syndrome (OMIM:619293, 4/12); intellectual disability-sparse hair-brachydactyly syndrome (OMIM:601358)
- ZNF526 (zinc finger protein 526): Dentici-Novelli neurodevelopmental syndrome (OMIM:619877, 1/5)
- NONO (non-POU domain containing octamer binding): intellectual developmental disorder, X-linked, syndromic 34 (OMIM:300967, 1/3); Macrocephaly-intellectual disability-left ventricular non compaction syndrome (ORPHA:466791, occasional)
- CDC42 (cell division cycle 42): Takenouchi-Kosaki syndrome (OMIM:616737); Takenouchi-Kosaki syndrome (ORPHA:487796, occasional)
- NIPBL (NIPBL cohesin loading factor): Cornelia de Lange syndrome (ORPHA:199, very frequent); Cornelia de Lange syndrome 1 (OMIM:122470, 9/32)
- TAF4 (TATA-box binding protein associated factor 4): intellectual developmental disorder, autosomal dominant 73 (OMIM:620450, 1/1)
- KATNB1 (katanin regulatory subunit B1): lissencephaly 6 with microcephaly (OMIM:616212, 1/5)
- TTI1 (TELO2 interacting protein 1): neurodevelopmental disorder with microcephaly and movement abnormalities (OMIM:620445, 1/11)
- GPR101 (G protein-coupled receptor 101): Acromegaly (ORPHA:963, frequent); Chromosome Xq26.3 Duplication Syndrome (OMIM:300942, 2/12)
- CNTNAP2 (contactin associated protein 2): cortical dysplasia-focal epilepsy syndrome (OMIM:610042, 2/42)
- WNT10B (Wnt family member 10B): Oligodontia (ORPHA:99798, frequent)
- TBCD (tubulin folding cofactor D): Early-onset progressive diffuse brain atrophy-microcephaly-muscle weakness-optic atrophy syndrome (ORPHA:496641, occasional); early-onset progressive diffuse brain atrophy-microcephaly-muscle weakness-optic atrophy syndrome (OMIM:617193, 4/7)
- AHDC1 (AT-hook DNA binding motif containing 1): AHDC1-related intellectual disability - obstructive sleep apnea - mild dysmorphism syndrome (OMIM:615829, 5/9)
- ADNP (activity dependent neuroprotector homeobox): ADNP-related multiple congenital anomalies - intellectual disability - autism spectrum disorder (OMIM:615873, 19/62)
- CDC42BPB (CDC42 binding protein kinase beta): Chilton-Okur-Chung neurodevelopmental syndrome (OMIM:619841, 2/14)
- MAPK1 (mitogen-activated protein kinase 1): Noonan syndrome 13 (OMIM:619087, 2/7)
- TGFA (transforming growth factor alpha): Oligodontia (ORPHA:99798, frequent)
- PTPRF (protein tyrosine phosphatase receptor type F): breasts and/or nipples, aplasia or hypoplasia of, 2 (OMIM:616001, 1/3)
- MED13L (mediator complex subunit 13L): Developmental delay-facial dysmorphism syndrome due to MED13L deficiency (ORPHA:369891, occasional)
- GALNS (galactosamine (N-acetyl)-6-sulfatase): mucopolysaccharidosis type 4A (OMIM:253000)
- ZSWIM6 (zinc finger SWIM-type containing 6): neurodevelopmental disorder with movement abnormalities, abnormal gait, and autistic features (OMIM:617865)
- GJA5 (gap junction protein alpha 5): chromosome 1q21.1 deletion syndrome (OMIM:612474, 1/21)
- B3GLCT (beta 3-glucosyltransferase): Peters plus syndrome (ORPHA:709, frequent); Peters plus syndrome (OMIM:261540)
- AIP (AHR interacting HSP90 co-chaperone): Acromegaly (ORPHA:963, frequent)
- PIGS (phosphatidylinositol glycan anchor biosynthesis class S): glycosylphosphatidylinositol biosynthesis defect 18 (OMIM:618143, 1/4)
- RNU2-2 (RNA, U2 small nuclear 2): developmental and epileptic encephalopathy 119 (OMIM:621304, 7/13)
- SSR4 (signal sequence receptor subunit 4): SSR4-CDG (ORPHA:370927, very frequent); SSR4-congenital disorder of glycosylation (OMIM:300934)
- NARS1 (asparaginyl-tRNA synthetase 1): neurodevelopmental disorder with microcephaly, impaired language, epilepsy, and gait abnormalities (OMIM:619092, 2/8)
- MED16 (mediator complex subunit 16): Guillouet-Gordon syndrome (OMIM:621220, 2/2)
- SUMO1 (small ubiquitin like modifier 1): Oligodontia (ORPHA:99798, frequent)
- MSX1 (msh homeobox 1): Oligodontia (ORPHA:99798, frequent)
- DYRK1A (dual specificity tyrosine phosphorylation regulated kinase 1A): DYRK1A-related intellectual disability syndrome due to 21q22.13q22.2 microdeletion (ORPHA:268261, very rare); DYRK1A-related intellectual disability syndrome (OMIM:614104, 1/2)
- MED27 (mediator complex subunit 27): neurodevelopmental disorder with spasticity, cataracts, and cerebellar hypoplasia (OMIM:619286, 1/14)
- UBE3A (ubiquitin protein ligase E3A): Angelman syndrome due to maternal 15q11q13 deletion (ORPHA:98794, frequent); Angelman syndrome due to paternal uniparental disomy of chromosome 15 (ORPHA:98795, frequent); Angelman syndrome (OMIM:105830); 1 more
- SETD1A (SET domain containing 1A, histone lysine methyltransferase): neurodevelopmental disorder with speech impairment and dysmorphic facies (OMIM:619056, 3/15)
- CDK5RAP2 (CDK5 regulatory subunit associated protein 2): microcephaly 3, primary, autosomal recessive (OMIM:604804, 1/1)
- IFT140 (intraflagellar transport 140): Cranioectodermal dysplasia 5 (OMIM:621180, 1/1); short-rib thoracic dysplasia 9 with or without polydactyly (OMIM:266920, 1/1)
- CEP295 (centrosomal protein 295): Seckel syndrome 11 (OMIM:620767, 1/4)
- TP63 (tumor protein p63): ankyloblepharon-ectodermal defects-cleft lip/palate syndrome (OMIM:106260)
- PACS2 (phosphofurin acidic cluster sorting protein 2): developmental and epileptic encephalopathy, 66 (OMIM:618067, 3/9)
- JKAMP (JNK1/MAPK8 associated membrane protein): neurodevelopmental disorder with seizures and impaired intellectual and language development (OMIM:621533, 2/2)
- LRP6 (LDL receptor related protein 6): Oligodontia (ORPHA:99798, frequent)
- MAN2B1 (mannosidase alpha class 2B member 1): Alpha-mannosidosis, infantile form (ORPHA:309282, occasional); alpha-mannosidosis (OMIM:248500)
- CHD3 (chromodomain helicase DNA binding protein 3): Snijders Blok-Campeau syndrome (OMIM:618205, 1/35)
- LMBRD2 (LMBR1 domain containing 2): developmental delay with variable neurologic and brain abnormalities (OMIM:619694, 1/10)
- LTBP3 (latent transforming growth factor beta binding protein 3): brachyolmia-amelogenesis imperfecta syndrome (OMIM:601216)
- FGFR1 (fibroblast growth factor receptor 1): Oligodontia (ORPHA:99798, frequent)
- GTPBP2 (GTP binding protein 2): Jaberi-Elahi syndrome (OMIM:617988, 1/1)
- CDK19 (cyclin dependent kinase 19): developmental and epileptic encephalopathy, 87 (OMIM:618916, 3/3)
- NECTIN4 (nectin cell adhesion molecule 4): ectodermal dysplasia-syndactyly syndrome 1 (OMIM:613573)
- TWIST2 (twist family bHLH transcription factor 2): Barber-Say syndrome (OMIM:209885, 1/12)
- BAP1 (BRCA1 associated deubiquitinase 1): Kury-Isidor syndrome (OMIM:619762, 1/11)
- SMC1A (structural maintenance of chromosomes 1A): developmental and epileptic encephalopathy, 85, with or without midline brain defects (OMIM:301044, 1/10); Cornelia de Lange syndrome (ORPHA:199, very frequent)
- ACVR1 (activin A receptor type 1): fibrodysplasia ossificans progressiva (OMIM:135100)
- LARP7 (La ribonucleoprotein 7, transcriptional regulator): microcephalic primordial dwarfism, Alazami type (OMIM:615071, 8/9); Alazami syndrome (ORPHA:319671, very frequent)
- KMT2D (lysine methyltransferase 2D): Kabuki syndrome (ORPHA:2322, frequent); Kabuki syndrome 1 (OMIM:147920, 1/4)
- CCDC47 (coiled-coil domain containing 47): trichohepatoneurodevelopmental syndrome (OMIM:618268)
- TCF4 (transcription factor 4): Pitt-Hopkins syndrome (OMIM:610954, 4/4)
- DPH2 (diphthamide biosynthesis 2): Craniofacial dysplasia-short stature-ectodermal anomalies-intellectual disability syndrome (ORPHA:459061, occasional)
- ZEB2 (zinc finger E-box binding homeobox 2): Mowat-Wilson syndrome (OMIM:235730)

Further genes annotated to more specific terms (5):
- ERCC1 (ERCC excision repair 1, endonuclease non-catalytic subunit)
- ERCC4 (ERCC excision repair 4, endonuclease catalytic subunit)
- ERCC6 (ERCC excision repair 6, chromatin remodeling factor)
- ERCC8 (ERCC excision repair 8, CSA ubiquitin ligase complex subunit)
- RNF113A (ring finger protein 113A)
